Gene set: HH
Species: Homo sapiens
Database: Harmonizome dataset Sanger Dependency Map Cancer Cell Line Proteomics
Description: cell line derived from T-Cell Non-Hodgkin's Lymphoma Tumour (Cell Model Passports, SIDM00671)
Link: https://cellmodelpassports.sanger.ac.uk/passports/SIDM00671
Set type: cell line
Association: gene-cell line associations by differential expression of genes across cell lines
Measurement: protein expression by mass spectrometry

Higher abundance (99):
ACTA1, ACTL6B, ADGB, AGO4, ALDH7A1, ALOX5AP, ANXA6, ANXA7, AP1AR, ARID1A, ARL14EP, ASH2L, BACC1, BDH2, BLVRA, C1orf174, CAMK1D, CAMK2B, CAMK2D, CCDC50, CD5, CD58, CD6, CENPP, CHPF,
CISD2, COMMD2, COMMD3, CPOX, CPSF3, CTBP1, DCPS, DNM1P26, DYNC2H1, EARS2, ELMO1, EPS15, FARS2, FMNL1, FNBP1, GALM, GPR45, HADH, HEATR3, HMGN5, HSD17B11, INTS12, JUNB, KCNH1, LARP7,
MBD2, MEMO1, MVD, NDUFAF7, NECAP2, NFKB1, NFKB2, PAPSS1, PCYT1B, PDCD4, PIP4K2A, PLXNB2, PPP4R2, PRMT3, PYGL, PYM1, RABGAP1L, RANBP9, RAP1A, RFFL, RFX5, RPIA, RTCA, SF1, SFI1,
SH3KBP1, SMARCA2, SNX15, SRMS, SSU72, STRN, STRN3, TCF12, TNFAIP8, TNFRSF8, TNIK, TRAF1, TRIM33, TSR2, TUB, UBE2D3, UBE2S, UBTF, UNC119, USP13, USP39, ZC2HC1A, ZC3HAV1, ZNF292

Lower abundance (98):
PRKAG1, PFN2, RWDD1, ZMAT2, NRCAM, SRD5A3, NELFB, C5orf22, MGAT2, MTMR1, GOLGB1, KIF13A, GFER, MARS2, ARPC1A, AP4S1, RPS27A, TRIOBP, SP3, GOLGA1, CALU, ANKRD27, PALM2AKAP2, DOCK7, FKBP9,
GFAP, CXADR, SPC25, CYFIP2, GALNT7, RAB5C, BCKDK, KRT23, ALPK3, FBXO28, FAHD1, SEC13, NDUFS4, DYNLL1P7, VKORC1, GPAA1, TMED2, NPTN, LOC101060177, NUDT16L1, UBE4B, MALSU1, OAS2, PDIA3, KRT4,
LRRC59, PICALM, PGRMC2, BANP, VMA21, CSNK1A1, P3H1, PDLIM7, ARL8B, QRSL1, TRIM56, XAB2, IGF2BP3, IDE, STX6, SYTL1, KIDINS220, YES1, PTPRS, MACROD1, LOC105377329, TNC, CASP8AP2, SPPL2A, PPIB,
FXR2, LOC100421265, ZMYND8, ARID2, MTIF3, ACAP2, TMEM11, MTDH, ULBP2, HLTF, PRSS12, DBN1, BCL2L13, POLR3A, SF3B4, CXCL11, SETMAR, KIF23, POLRMT, LAMP2, CLPX, BPGM, EI24
